Disease: neonatal-onset type II citrullinemia
Species: Rattus norvegicus
Database: Alliance of Genome Resources disease annotations
Description: A citrullinemia characterized by poor growth, intrahepatic cholestasis, and increased serum citrulline that has material basis in homozygous or compound heterozygous mutation in the SLC25A13 gene on chromosome 7q21.
Identifier: DOID:0070341
Synonyms: CDNI; neonatal citrullinemia; neonatal citrullinemias; neonatal intrahepatic cholestasis caused by citrin deficiency; NEONATAL INTRAHEPATIC CHOLESTASIS DUE TO CITRIN DEFICIENCY; neonatal-onset citrullinemia type 2
Parent terms: is a autosomal recessive disease; is a Citrullinemia Type 2
Evidence codes: IEA electronic annotation

Associated genes (2):
- Slc25a13 (solute carrier family 25 member 13): implicated via orthology, IEA based on Aralar (Dme), SLC25A13 (Hsa)
- Slc25a12 (solute carrier family 25 member 12): implicated via orthology, IEA based on Aralar (Dme)
